Set: HIST1H1B
Species: Homo sapiens
Database: Enrichr library Enrichr Submissions TF-Gene Coocurrence
Set type: genes that most often occur with a transcription factor in gene lists submitted by users
Resource: http://amp.pharm.mssm.edu/Enrichr

Genes (299):
LDHA, KNL1, PAICS, NEK2, ATAD2, H2AC11, TACC3, H2BC8, H4C6, BUB1, CLSPN, BRCA1, H2BC7, H2AC8, E2F7, MRPS12, TRIP13, CXCL10, CENPI, H2AC17, MKI67, RPLP0, H1-0, SKA1, KPNA2,
CENPF, CCNE2, BUB1B, H1-4, GINS1, SHCBP1, ACTB, H3C10, H1-1, SKA3, MCM7, RFC4, PRIM1, TFRC, DEPDC1B, SGO1, CCNB1, TOP2A, PHGDH, PCLAF, CCNA2, GAPDH, H2AC4, KIF14, MYBL2,
H4C1, CDCA7, NPM1, MAD2L1, HSP90AA1, CDCA8, ZWINT, AURKB, E2F1, H3C12, HMGB3, PABPC1, CKAP2L, H3C7, BRIP1, KIF22, H2AC12, H2BC4, HNRNPA1, PCNA, NUF2, H2BC15, HNRNPC, CKS1B, DEK,
ANXA1, EEF1A1, CDC45, CENPN, EXO1, KIF20A, MCM6, KIF4A, H2BC14, CCNF, CDC25C, TRIM28, TTK, RFC3, MCM4, H2AC15, ECT2, FEN1, EEF2, H3C11, KIF23, PRR11, H2BC6, HSPB1, TPX2,
ANLN, PLK1, H2BC3, H1-3, KIF18A, UBE2T, ENO1, DDR2, PRDX2, UBE2C, RAD51AP1, H4C9, FANCD2, RACGAP1, H3C1, FOXM1, LMNB1, FANCA, PTTG1, H4C13, MCM3, SMC4, H4C2, HNRNPA2B1, SERBP1,
DTL, HELLS, TAGLN2, MELK, TUBB6, CENPE, PLK4, TUBA1C, TYMS, PLEC, NASP, KIF15, CFL1, PTBP1, SPC25, HMGA1, KHSRP, LRIG1, E2F8, FANCI, GTSE1, H4C12, ERCC6L, NDC80, CDCA2,
H2AC13, THBS1, IQGAP3, KIF20B, CHAF1A, BHLHE40, STIL, EGR1, SACK1D, ASF1B, NCOA3, H2AC21, NCAPG2, PRC1, FABP5, TICRR, H2BC9, PARP1, MCM5, BLM, CDC25A, HSPA8, NCAPD2, H1-2, RRM1,
TROAP, NUCLEOLIN, CIT, FOS, CKAP2, MRPS7, INCENP, DLGAP5, H4C3, CENPA, ESPL1, H2BC11, CDK1, TPI1, DPYSL2, YBX1, PKM, H3C4, MCM10, TUBA4A, H4C8, SPAG5, WDHD1, H4C4, HMGB1,
H2AC6, NCAPH, MTHFD2, SMC2, DUT, RRM2, EPRS1, TGFBI, H2AC14, PBK, NEIL3, H2BC12, SPC24, KIF18B, H2BC13, CDC6, H2AX, BRCA2, TUBB, FN1, H3C8, CDT1, AURKA, HMGB2, HJURP,
AHNAK, CDCA5, RAN, TK1, H2AC16, DNMT1, RAD51, DLC1, MT2A, CKAP4, COL1A1, H3C2, CCNB2, FLNA, CDC20, ORC1, LGALS1, ESCO2, CKS2, TUBB4B, CENPM, H2AC20, FBXO5, PSAT1, HOOK2,
OIP5, HNRNPAB, HNRNPU, STMN1, GINS2, EZH2, PSMA7, TINAGL1, H3C3, FSCN1, KIF11, TMPO, UHRF1, BIRC5, CHAF1B, NUSAP1, LMNA, H2AZ1, CDKN3, KIFC1, TUBA1B, KIF2C, GMNN, SPP1, CHEK1,
HSPA5, SLC7A5, PIMREG, TCF19, MCM2, E2F2, HSP90AB1, CEP55, CENPU, VIM, H4C11, ASPM, HSPD1, CDCA3, POLQ, CENPK, H2BC17, KNTC1, NCAPG, ARHGAP11A, HMMR, DEPDC1, ANXA2, MYH9
